microRNA set: cysteine-type endopeptidase inhibitor activity involved in apoptotic process (GO:0043027)
Species: Homo sapiens
Database: miEAA, GO Annotations indirect mature

microRNAs (405):
hsa-let-7e-5p, hsa-miR-1-3p, hsa-miR-101-3p, hsa-miR-103a-2-5p, hsa-miR-106a-3p, hsa-miR-106a-5p, hsa-miR-106b-5p, hsa-miR-10a-5p, hsa-miR-10b-5p, hsa-miR-1193, hsa-miR-1205, hsa-miR-122-5p, hsa-miR-1224-3p, hsa-miR-1237-3p, hsa-miR-124-3p, hsa-miR-124-5p, hsa-miR-1248, hsa-miR-1253, hsa-miR-1255a, hsa-miR-1255b-5p, hsa-miR-1258, hsa-miR-125b-5p, hsa-miR-1260a, hsa-miR-1260b, hsa-miR-1262,
hsa-miR-1265, hsa-miR-127-3p, hsa-miR-1272, hsa-miR-1273h-5p, hsa-miR-1285-5p, hsa-miR-1286, hsa-miR-129-5p, hsa-miR-1290, hsa-miR-1292-3p, hsa-miR-1296-5p, hsa-miR-1301-5p, hsa-miR-1304-3p, hsa-miR-1305, hsa-miR-1307-3p, hsa-miR-130a-3p, hsa-miR-130a-5p, hsa-miR-130b-3p, hsa-miR-1322, hsa-miR-142-3p, hsa-miR-143-3p, hsa-miR-143-5p, hsa-miR-145-5p, hsa-miR-147a, hsa-miR-150-3p, hsa-miR-150-5p,
hsa-miR-153-3p, hsa-miR-153-5p, hsa-miR-15a-5p, hsa-miR-15b-3p, hsa-miR-15b-5p, hsa-miR-16-5p, hsa-miR-17-5p, hsa-miR-181a-2-3p, hsa-miR-181a-5p, hsa-miR-181b-5p, hsa-miR-181c-5p, hsa-miR-181d-5p, hsa-miR-183-5p, hsa-miR-186-3p, hsa-miR-186-5p, hsa-miR-188-3p, hsa-miR-191-5p, hsa-miR-1910-3p, hsa-miR-1911-5p, hsa-miR-1915-3p, hsa-miR-192-5p, hsa-miR-193b-3p, hsa-miR-193b-5p, hsa-miR-195-5p, hsa-miR-1976,
hsa-miR-198, hsa-miR-19a-3p, hsa-miR-19b-3p, hsa-miR-200b-3p, hsa-miR-200c-3p, hsa-miR-204-5p, hsa-miR-2054, hsa-miR-20a-5p, hsa-miR-20b-5p, hsa-miR-21-5p, hsa-miR-2114-5p, hsa-miR-212-5p, hsa-miR-215-5p, hsa-miR-218-5p, hsa-miR-219b-3p, hsa-miR-221-3p, hsa-miR-223-5p, hsa-miR-224-3p, hsa-miR-2355-5p, hsa-miR-2392, hsa-miR-23a-3p, hsa-miR-23b-3p, hsa-miR-23c, hsa-miR-24-3p, hsa-miR-2682-5p,
hsa-miR-26a-1-3p, hsa-miR-26a-5p, hsa-miR-29a-3p, hsa-miR-29a-5p, hsa-miR-301a-3p, hsa-miR-301b-3p, hsa-miR-302a-5p, hsa-miR-302f, hsa-miR-30b-3p, hsa-miR-30c-1-3p, hsa-miR-30c-2-3p, hsa-miR-3122, hsa-miR-3124-3p, hsa-miR-3125, hsa-miR-3135b, hsa-miR-3140-3p, hsa-miR-3149, hsa-miR-3156-3p, hsa-miR-3159, hsa-miR-3161, hsa-miR-3163, hsa-miR-3164, hsa-miR-3167, hsa-miR-3189-3p, hsa-miR-3198,
hsa-miR-320a-3p, hsa-miR-320b, hsa-miR-320c, hsa-miR-320d, hsa-miR-335-5p, hsa-miR-33a-5p, hsa-miR-33b-5p, hsa-miR-34a-3p, hsa-miR-34a-5p, hsa-miR-34b-3p, hsa-miR-34b-5p, hsa-miR-34c-3p, hsa-miR-34c-5p, hsa-miR-3606-5p, hsa-miR-3609, hsa-miR-361-3p, hsa-miR-3614-3p, hsa-miR-362-5p, hsa-miR-3650, hsa-miR-3652, hsa-miR-3666, hsa-miR-3668, hsa-miR-3672, hsa-miR-3679-3p, hsa-miR-3680-3p,
hsa-miR-3688-3p, hsa-miR-3689a-3p, hsa-miR-3689b-3p, hsa-miR-3689c, hsa-miR-3689d, hsa-miR-3691-3p, hsa-miR-3691-5p, hsa-miR-374a-5p, hsa-miR-374b-5p, hsa-miR-375-3p, hsa-miR-378a-5p, hsa-miR-378j, hsa-miR-383-3p, hsa-miR-383-5p, hsa-miR-3913-5p, hsa-miR-3916, hsa-miR-411-5p, hsa-miR-412-3p, hsa-miR-421, hsa-miR-4257, hsa-miR-4262, hsa-miR-4264, hsa-miR-4266, hsa-miR-4272, hsa-miR-4273,
hsa-miR-4284, hsa-miR-4289, hsa-miR-429, hsa-miR-4292, hsa-miR-4295, hsa-miR-4302, hsa-miR-4308, hsa-miR-4309, hsa-miR-4421, hsa-miR-4423-3p, hsa-miR-4429, hsa-miR-4430, hsa-miR-4433b-5p, hsa-miR-4438, hsa-miR-4480, hsa-miR-449c-5p, hsa-miR-4509, hsa-miR-450a-1-3p, hsa-miR-450b-3p, hsa-miR-450b-5p, hsa-miR-4517, hsa-miR-451b, hsa-miR-452-5p, hsa-miR-4524a-3p, hsa-miR-454-3p,
hsa-miR-4638-5p, hsa-miR-4643, hsa-miR-4654, hsa-miR-466, hsa-miR-4662a-5p, hsa-miR-4670-3p, hsa-miR-4676-5p, hsa-miR-4677-5p, hsa-miR-4684-5p, hsa-miR-4691-5p, hsa-miR-4695-3p, hsa-miR-4698, hsa-miR-4701-3p, hsa-miR-4705, hsa-miR-4709-5p, hsa-miR-4712-5p, hsa-miR-4713-3p, hsa-miR-4717-3p, hsa-miR-4722-5p, hsa-miR-4724-3p, hsa-miR-4726-3p, hsa-miR-4729, hsa-miR-4733-3p, hsa-miR-4733-5p, hsa-miR-4735-5p,
hsa-miR-4744, hsa-miR-4762-5p, hsa-miR-4764-5p, hsa-miR-4769-5p, hsa-miR-4770, hsa-miR-4775, hsa-miR-4782-3p, hsa-miR-4789-3p, hsa-miR-4793-3p, hsa-miR-4796-3p, hsa-miR-4797-3p, hsa-miR-4803, hsa-miR-483-3p, hsa-miR-483-5p, hsa-miR-5008-5p, hsa-miR-500b-5p, hsa-miR-501-5p, hsa-miR-503-5p, hsa-miR-504-3p, hsa-miR-505-3p, hsa-miR-507, hsa-miR-508-5p, hsa-miR-509-3p, hsa-miR-518a-3p, hsa-miR-518b,
hsa-miR-518c-3p, hsa-miR-518d-3p, hsa-miR-518f-3p, hsa-miR-5193, hsa-miR-5195-3p, hsa-miR-5197-3p, hsa-miR-5197-5p, hsa-miR-519d-3p, hsa-miR-520f-5p, hsa-miR-522-3p, hsa-miR-526b-3p, hsa-miR-526b-5p, hsa-miR-541-3p, hsa-miR-541-5p, hsa-miR-548a-5p, hsa-miR-548ab, hsa-miR-548ad-5p, hsa-miR-548ae-5p, hsa-miR-548ah-5p, hsa-miR-548ak, hsa-miR-548am-5p, hsa-miR-548ap-5p, hsa-miR-548aq-5p, hsa-miR-548ar-5p, hsa-miR-548as-5p,
hsa-miR-548at-5p, hsa-miR-548au-5p, hsa-miR-548av-5p, hsa-miR-548ay-5p, hsa-miR-548b-5p, hsa-miR-548bb-5p, hsa-miR-548c-5p, hsa-miR-548d-5p, hsa-miR-548h-5p, hsa-miR-548i, hsa-miR-548j-5p, hsa-miR-548k, hsa-miR-548l, hsa-miR-548o-5p, hsa-miR-548w, hsa-miR-548y, hsa-miR-557, hsa-miR-5579-5p, hsa-miR-5583-3p, hsa-miR-559, hsa-miR-564, hsa-miR-5692a, hsa-miR-5696, hsa-miR-5698, hsa-miR-5699-3p,
hsa-miR-5699-5p, hsa-miR-570-3p, hsa-miR-574-5p, hsa-miR-575, hsa-miR-584-5p, hsa-miR-590-3p, hsa-miR-593-3p, hsa-miR-599, hsa-miR-607, hsa-miR-6073, hsa-miR-6088, hsa-miR-616-3p, hsa-miR-6165, hsa-miR-630, hsa-miR-636, hsa-miR-638, hsa-miR-640, hsa-miR-6499-3p, hsa-miR-6501-5p, hsa-miR-6502-5p, hsa-miR-6504-3p, hsa-miR-6507-5p, hsa-miR-6509-3p, hsa-miR-6511a-5p, hsa-miR-6512-3p,
hsa-miR-6513-5p, hsa-miR-654-5p, hsa-miR-660-3p, hsa-miR-661, hsa-miR-6720-5p, hsa-miR-6731-5p, hsa-miR-6732-3p, hsa-miR-6733-3p, hsa-miR-6736-5p, hsa-miR-6739-3p, hsa-miR-6742-3p, hsa-miR-6744-5p, hsa-miR-6747-3p, hsa-miR-6749-3p, hsa-miR-6756-5p, hsa-miR-6758-5p, hsa-miR-6764-5p, hsa-miR-6766-5p, hsa-miR-6769a-5p, hsa-miR-6769b-5p, hsa-miR-6776-5p, hsa-miR-6779-5p, hsa-miR-6780a-5p, hsa-miR-6787-3p, hsa-miR-6788-5p,
hsa-miR-6790-3p, hsa-miR-6791-5p, hsa-miR-6792-3p, hsa-miR-6807-5p, hsa-miR-6808-5p, hsa-miR-6818-3p, hsa-miR-6818-5p, hsa-miR-6820-3p, hsa-miR-6821-3p, hsa-miR-6821-5p, hsa-miR-6839-5p, hsa-miR-6840-3p, hsa-miR-6843-3p, hsa-miR-6847-5p, hsa-miR-6848-3p, hsa-miR-6849-3p, hsa-miR-6856-5p, hsa-miR-6858-3p, hsa-miR-6859-5p, hsa-miR-6864-3p, hsa-miR-6867-5p, hsa-miR-6868-3p, hsa-miR-6878-5p, hsa-miR-6884-3p, hsa-miR-6888-5p,
hsa-miR-6893-5p, hsa-miR-6895-3p, hsa-miR-7-5p, hsa-miR-7151-3p, hsa-miR-7156-5p, hsa-miR-7159-5p, hsa-miR-744-3p, hsa-miR-744-5p, hsa-miR-766-3p, hsa-miR-769-3p, hsa-miR-770-5p, hsa-miR-7844-5p, hsa-miR-7852-3p, hsa-miR-7977, hsa-miR-8054, hsa-miR-8063, hsa-miR-8085, hsa-miR-873-5p, hsa-miR-874-5p, hsa-miR-876-5p, hsa-miR-887-5p, hsa-miR-889-3p, hsa-miR-9-3p, hsa-miR-9-5p, hsa-miR-92a-2-5p,
hsa-miR-93-5p, hsa-miR-935, hsa-miR-940, hsa-miR-96-5p, hsa-miR-98-5p
